# prostate carcinoma

Organism: Rattus norvegicus
Source: Rat Genome Database disease ontology annotations
Evidence codes: IDA direct assay; IEP expression pattern; ISO sequence orthology

A prostate cancer that has material basis in abnormally proliferating cells derives from epithelial cells.

Genes annotated directly (41):
- Skp2 (S-phase kinase associated protein 2): ISO PMID:12670908
- E2f5 (E2F transcription factor 5): ameliorates, ISO PMID:33390186
- Casp6 (caspase 6): IEP PMID:11406539
- Pdgfd (platelet derived growth factor D): disease progression, ISO PMID:21098708
- Met (MET proto-oncogene, receptor tyrosine kinase): disease progression, ISO PMID:7639332
- Bmp2 (bone morphogenetic protein 2): disease progression, ISO PMID:16519147
- Pdgfb (platelet derived growth factor subunit B): ISO PMID:23297038
- Bcl2l1 (Bcl2-like 1): ISO PMID:17653717
- Prkca (protein kinase C, alpha): ISO PMID:9474241
- Akt2 (AKT serine/threonine kinase 2): treatment, ISO PMID:24838891
- Atf4 (activating transcription factor 4): treatment, ISO PMID:25680860
- Stat3 (signal transducer and activator of transcription 3): ISO PMID:11987152; ISO PMID:18210874
- Ghrh (growth hormone releasing hormone): ISO PMID:12364462
- Hmbs (hydroxymethylbilane synthase): ISO PMID:16211407
- Tp73 (tumor protein p73): disease progression, ISO PMID:16254107
- Spp1 (secreted phosphoprotein 1): ISO PMID:16331611
- Hdac3 (histone deacetylase 3): ISO PMID:18212746
- Chi3l1 (chitinase 3 like 1): severity, ISO PMID:16372331
- Azgp1 (alpha-2-glycoprotein 1, zinc-binding): exacerbates, ISO PMID:11309332
- Bax (BCL2 associated X, apoptosis regulator): disease progression, ISO PMID:17454944
- Bcl2l14 (Bcl2-like 14): ISO PMID:14999772
- Bad (BCL2-associated agonist of cell death): ISO PMID:11781193
- Tmbim6 (transmembrane BAX inhibitor motif containing 6): ISO PMID:12875974
- Bmp4 (bone morphogenetic protein 4): disease progression, ISO PMID:16519147
- Spint1 (serine peptidase inhibitor, Kunitz type 1): disease progression, ISO PMID:16492908
- Sars1 (seryl-tRNA synthetase 1): ISO PMID:26317032
- Jun (Jun proto-oncogene, AP-1 transcription factor subunit): ISO PMID:16413376
- Mki67 (marker of proliferation Ki-67): IDA PMID:22268182
- Plk1 (polo-like kinase 1): ISO PMID:15948124
- Hdac2 (histone deacetylase 2): disease progression, ISO PMID:18212746
- Angpt1 (angiopoietin 1): ISO PMID:11326698
- Mmp7 (matrix metallopeptidase 7): IDA PMID:11406539
- Crkl (CRK like proto-oncogene, adaptor protein): ISO PMID:16391854
- Mgp (matrix Gla protein): ISO PMID:1399132
- Nme1 (NME/NM23 nucleoside diphosphate kinase 1): ISO PMID:8618340
- Stat6 (signal transducer and activator of transcription 6): ISO PMID:11912448
- Inha (inhibin subunit alpha): ISO PMID:11818495
- Eif3h (eukaryotic translation initiation factor 3, subunit H): ISO PMID:14997205
- Cdk13 (cyclin-dependent kinase 13): ameliorates, ISO PMID:33390186
- Cga (glycoprotein hormones, alpha polypeptide): ISO PMID:12180238
- Igf1r (insulin-like growth factor 1 receptor): IEP PMID:18079205

Further genes annotated to more specific terms (105):
- Chd1 (chromodomain helicase DNA binding protein 1)
- Pdpk1 (3-phosphoinositide dependent protein kinase-1)
- Akt1 (AKT serine/threonine kinase 1)
- Lef1 (lymphoid enhancer binding factor 1)
- Ar (androgen receptor)
- Stat1 (signal transducer and activator of transcription 1)
- Dnmt1 (DNA methyltransferase 1)
- St14 (ST14 transmembrane serine protease matriptase)
- Dnmt3a (DNA methyltransferase 3 alpha)
- Grb2 (growth factor receptor bound protein 2)
- Fgf6 (fibroblast growth factor 6)
- Map2k6 (mitogen-activated protein kinase kinase 6)
- Map2k1 (mitogen activated protein kinase kinase 1)
- Prkcq (protein kinase C, theta)
- Brca2 (BRCA2, DNA repair associated)
- Creb3l4 (cAMP responsive element binding protein 3-like 4)
- Clu (clusterin)
- Ccnb1 (cyclin B1)
- Rela (RELA proto-oncogene, NF-kB subunit)
- Cdh1 (cadherin 1)
- Ilk (integrin-linked kinase)
- Stk11 (serine/threonine kinase 11)
- Ccne1 (cyclin E1)
- Ptgs2 (prostaglandin-endoperoxide synthase 2)
- Smad4 (SMAD family member 4)
- Raf1 (Raf-1 proto-oncogene, serine/threonine kinase)
- Trim24 (tripartite motif-containing 24)
- Camk2n1 (calcium/calmodulin-dependent protein kinase II inhibitor 1)
- Idh1 (isocitrate dehydrogenase (NADP(+)) 1)
- Apex1 (apurinic/apyrimidinic endodeoxyribonuclease 1)
- Pam (peptidylglycine alpha-amidating monooxygenase)
- Pik3cb (phosphatidylinositol-4,5-bisphosphate 3-kinase, catalytic subunit beta)
- Ctnnb1 (catenin beta 1)
- Zfp367 (zinc finger protein 367)
- Pdgfa (platelet derived growth factor subunit A)
- Aurka (aurora kinase A)
- Hras (HRas proto-oncogene, GTPase)
- Esr1 (estrogen receptor 1)
- Ikbkb (inhibitor of nuclear factor kappa B kinase subunit beta)
- Carm1 (coactivator-associated arginine methyltransferase 1)
- Flt1 (Fms related receptor tyrosine kinase 1)
- Areg (amphiregulin)
- Top2b (DNA topoisomerase II beta)
- Akt3 (AKT serine/threonine kinase 3)
- Pik3ca (phosphatidylinositol-4,5-bisphosphate 3-kinase, catalytic subunit alpha)
- Pten (phosphatase and tensin homolog)
- Rxra (retinoid X receptor alpha)
- Phb1 (prohibitin 1)
- Adipor1 (adiponectin receptor 1)
- Asf1b (anti-silencing function 1B histone chaperone)
- Insr (insulin receptor)
- Cenpk (centromere protein K)
- Atm (ATM serine/threonine kinase)
- Kdr (kinase insert domain receptor)
- Ccne2 (cyclin E2)
- Mapk1 (mitogen activated protein kinase 1)
- Myc (MYC proto-oncogene, bHLH transcription factor)
- Ang (angiogenin)
- Cyp19a1 (cytochrome P450, family 19, subfamily a, polypeptide 1)
- Gstp1 (glutathione S-transferase pi 1)
- Btg2 (BTG anti-proliferation factor 2)
- Birc7 (baculoviral IAP repeat-containing 7)
- Esr2 (estrogen receptor 2)
- Dnmt3b (DNA methyltransferase 3 beta)
- Bin1 (bridging integrator 1)
- Ccnd1 (cyclin D1)
- Stat5a (signal transducer and activator of transcription 5A)
- Fgf8 (fibroblast growth factor 8)
- Tp53 (tumor protein p53)
- Map2k4 (mitogen activated protein kinase kinase 4)
- Kdm1a (lysine demethylase 1A)
- Lrp1 (LDL receptor related protein 1)
- Pdgfra (platelet derived growth factor receptor alpha)
- Adipoq (adiponectin, C1Q and collagen domain containing)
- Cd46 (CD46 molecule)
- Prss8 (serine protease 8)
- Cdkn1b (cyclin-dependent kinase inhibitor 1B)
- Mt2 (metallothionein 2)
- Map2k7 (mitogen activated protein kinase kinase 7)
- Csf1r (colony stimulating factor 1 receptor)
- Amacr (alpha-methylacyl-CoA racemase)
- Fzd4 (frizzled class receptor 4)
- Hdac1 (histone deacetylase 1)
- Timp4 (TIMP metallopeptidase inhibitor 4)
- Fgf2 (fibroblast growth factor 2)
- Tp63 (tumor protein p63)
- Tert (telomerase reverse transcriptase)
- Fgfr2 (fibroblast growth factor receptor 2)
- Chuk (component of inhibitor of nuclear factor kappa B kinase complex)
- Aurkb (aurora kinase B)
- Birc6 (baculoviral IAP repeat-containing 6)
- Chd4 (chromodomain helicase DNA binding protein 4)
- Tmprss2 (transmembrane serine protease 2)
- Akr1c3 (aldo-keto reductase family 1, member C3)
- Zfp217 (zinc finger protein 217)
- Nuf2 (NUF2 component of NDC80 kinetochore complex)
- Slc30a4 (solute carrier family 30 member 4)
- Fgfr1 (Fibroblast growth factor receptor 1)
- Ncoa2 (nuclear receptor coactivator 2)
- Braf (B-Raf proto-oncogene, serine/threonine kinase)
- Igf1 (insulin-like growth factor 1)
- Nfkbia (NFKB inhibitor alpha)
- Pim1 (Pim-1 proto-oncogene, serine/threonine kinase)
- Cd9 (CD9 molecule)
- Kras (KRAS proto-oncogene, GTPase)

Identifier: DOID:10286
Synonyms: carcinoma of prostate
Parent terms: is a prostate cancer; is a carcinoma
Child terms with annotated genes: castration-resistant prostate carcinoma (13); prostate adenocarcinoma (51); prostate small cell carcinoma (1); prostate carcinoma in situ (51)
